Organism: Homo sapiens
Source: DisGeNET, all sources
Class: Sign or Symptom

Score 0.3 or more (9):
APP ATP7A BCHE CHRND INS MOG SIRT1 TRPM7 UNC45B

Score below 0.1, mostly text-mined (1):
- MMP9 (matrix metallopeptidase 9)

Disease: Todd Paralysis
UMLS: C0234544
